# MP_DILATED_KIDNEY_CALYX

Organism: Mus musculus
Source: MSigDB 2026.2.Mm, Mammalian Phenotype Ontology

an expansion in the lumen volume or area of one or more of the branches of the renal pelvis that surround each renal papilla and collect urine

Members (6):
- Bmp4 (bone morphogenetic protein 4)
- Fgf10 (fibroblast growth factor 10)
- Ace (angiotensin I converting enzyme)
- Aqp2 (aquaporin 2)
- Adamts1 (ADAM metallopeptidase with thrombospondin type 1 motif 1)
- Scarb2 (scavenger receptor class B, member 2)

Exact source: MP:0011305
